# 122 min post first-cleavage Ce

Organism: Caenorhabditis elegans
Source: WormBase development annotations

The time period encompassing the 122nd minute post first cleavage at 20 Centigrade with respect to Sulston's lineage tree.

Genes expressed at this stage: WBPaper00040986 (36):
pal-1 skr-8 sdz-28 hmg-11 aptf-4 hsp-3 tbx-35 hnd-1 end-3 sdc-2 dve-1 die-1 B0310.2 tbx-37 egl-27 sea-1 tbx-38 his-72 pes-1 hlh-1 ref-1 sdz-38 med-2 eor-1 tbx-11
lin-13 tps-2 nhr-25 lsy-27 nhr-2 ZK185.1 F38C2.7 pha-4 tbx-8 hlh-26 nhr-57

Identifier: WBls:0000233
Parent terms: is a occurrent; is a C. elegans life stage occurring during gastrulation; part of gastrulating embryo Ce
